Organism: Homo sapiens
Source: DisGeNET, all sources
Class: Congenital Abnormality

Score 0.3 or more (5):
- HSD17B3 (hydroxysteroid 17-beta dehydrogenase 3)
- AKR1C2 (aldo-keto reductase family 1 member C2)
- AKR1C1 (aldo-keto reductase family 1 member C1)
- LHCGR (luteinizing hormone/choriogonadotropin receptor)
- AKR1C3 (aldo-keto reductase family 1 member C3)

Score 0.1 to 0.3 (80):
SRY, NR5A1, ARX, CYP17A1, HSD3B2, POR, WT1, NR0B1, ATRX, BDNF, BUB1, BUB1B, MYRF, CHD4, AKR1C4, COX7B, CYB5A, DHCR7, DHCR24, FGF8, FGFR1, FZD2, GAS1, GATA4, GLI2,
GLI3, NR3C1, HCCS, HOXD13, IRF6, MAP3K1, NEK1, NODAL, PAX6, PBX1, PTCH1, SHH, SIX3, SOX3, SOX9, VAMP7, CRIPTO, TGIF1, TSPYL1, ZIC2, FOXH1, BUB3, TRIP13, CEP57, TRAIP,
CILK1, ZFPM2, GRIP1, PHGDH, B9D1, DLL1, IFT81, PSAT1, CDON, SUFU, WWOX, RIPK4, NDUFB11, DYNC2I1, TBC1D24, WDR35, IFT80, DMRT3, DYNC2H1, TXNDC15, FRAS1, FUZ, VANGL1, DISP1, DYNC2I2,
TOE1, TWIST2, CEP120, FREM2, CTU2

Score below 0.1, mostly text-mined (24):
AR SRD5A2 CYP19A1 CYP21A2 ADAR AMH CYP2B6 CYP11B1 DECR1 EFNB2 FGFR2 HSD3B1 PGD POMC SHBG STAR ZFY PRSS21 HSD17B7 WNT4 DHRS11 RTL3 RTL4 HSD17B13

Disease: Ambiguous Genitalia
UMLS: C0266362
